Organism: Homo sapiens
Source: miEAA, GO Annotations indirect mature

microRNAs (127):
hsa-miR-3913-5p, hsa-miR-5692a, hsa-miR-4648, hsa-miR-335-5p, hsa-miR-6846-5p, hsa-miR-10b-5p, hsa-miR-4421, hsa-miR-3922-3p, hsa-miR-1827, hsa-miR-514a-5p, hsa-miR-122b-3p, hsa-miR-3187-5p, hsa-miR-128-2-5p, hsa-miR-1237-5p, hsa-miR-4793-3p, hsa-miR-8079, hsa-miR-4725-5p, hsa-miR-4649-3p, hsa-miR-766-3p, hsa-miR-3929, hsa-miR-4692, hsa-miR-7160-5p, hsa-miR-6724-5p, hsa-miR-339-5p, hsa-miR-3658,
hsa-miR-10a-5p, hsa-miR-5088-3p, hsa-miR-1292-3p, hsa-miR-1285-3p, hsa-miR-1273h-5p, hsa-miR-612, hsa-miR-6780a-5p, hsa-miR-6089, hsa-miR-6721-5p, hsa-miR-30b-3p, hsa-miR-30c-1-3p, hsa-miR-132-3p, hsa-miR-4690-5p, hsa-miR-383-3p, hsa-miR-7977, hsa-miR-6771-5p, hsa-miR-5189-5p, hsa-miR-6873-3p, hsa-miR-4514, hsa-miR-939-3p, hsa-miR-4684-5p, hsa-miR-3689a-3p, hsa-miR-5004-5p, hsa-miR-3689b-3p, hsa-miR-208b-3p,
hsa-miR-6756-3p, hsa-miR-4722-5p, hsa-miR-3122, hsa-miR-4757-5p, hsa-miR-504-5p, hsa-miR-6833-3p, hsa-miR-8069, hsa-miR-5087, hsa-miR-4697-5p, hsa-miR-6512-3p, hsa-miR-8068, hsa-miR-541-3p, hsa-miR-6860, hsa-miR-3190-5p, hsa-miR-500a-5p, hsa-miR-1224-5p, hsa-miR-6773-5p, hsa-miR-7110-3p, hsa-miR-7856-5p, hsa-miR-21-3p, hsa-miR-6513-5p, hsa-miR-6134, hsa-miR-6878-3p, hsa-miR-1288-5p, hsa-miR-6893-5p,
hsa-miR-942-5p, hsa-miR-6888-5p, hsa-miR-450a-1-3p, hsa-miR-3176, hsa-miR-4478, hsa-miR-4252, hsa-miR-6744-3p, hsa-miR-4505, hsa-miR-196a-3p, hsa-miR-6808-5p, hsa-miR-3127-3p, hsa-miR-5693, hsa-miR-296-5p, hsa-miR-665, hsa-miR-499a-5p, hsa-miR-6817-3p, hsa-miR-1245a, hsa-miR-6779-5p, hsa-miR-4751, hsa-miR-6735-3p, hsa-miR-6877-5p, hsa-miR-4753-5p, hsa-miR-4769-5p, hsa-miR-4654, hsa-miR-6720-5p,
hsa-miR-637, hsa-miR-4731-5p, hsa-miR-7703, hsa-miR-3689c, hsa-miR-128-1-5p, hsa-miR-508-5p, hsa-miR-4768-3p, hsa-miR-4683, hsa-miR-3620-3p, hsa-miR-640, hsa-miR-122-3p, hsa-miR-661, hsa-miR-5787, hsa-miR-887-5p, hsa-miR-5699-3p, hsa-miR-15b-5p, hsa-miR-654-5p, hsa-miR-6746-5p, hsa-miR-4768-5p, hsa-miR-940, hsa-miR-30c-2-3p, hsa-miR-6849-3p, hsa-miR-6788-5p, hsa-miR-6848-5p, hsa-miR-208a-3p,
hsa-miR-4488, hsa-miR-587

microRNA set: regulation of endothelial cell proliferation (GO:0001936)
